Organism: Caenorhabditis elegans
Source: Gene Ontology annotations
Aspect: biological process
Evidence codes: IBA biological aspect of ancestor

Genes annotated directly: involved in, IBA (4):
- C37E2.10 (FAR-17a/AIG1-like protein)
- C37E2.2 (FAR-17a/AIG1-like protein)
- C37E2.3 (FAR-17a/AIG1-like protein)
- cTel55X.1 (Androgen-induced gene 1 protein;FAR-17a/AIG1-like protein)

GO term: long-chain fatty acid catabolic process
The chemical reactions and pathways resulting in the breakdown of a long-chain fatty acid. A long-chain fatty acid has an aliphatic tail containing 13 to 22 carbons.
Identifier: GO:0042758
Synonyms: long-chain fatty acid breakdown; long-chain fatty acid catabolism; long-chain fatty acid degradation
Parent terms: is a long-chain fatty acid metabolic process; is a fatty acid catabolic process
